Disease: Retrobulbar Neuritis
Species: Homo sapiens
Database: DisGeNET, all sources
UMLS: C0085582
Class: Disease or Syndrome

Score 0.3 or more (1):
CAPN1

Score 0.1 to 0.3 (17):
FAS C4A CCR1 HLA-B IL10 IL12A MEFV STAT4 TLR4 KLRC4 ERAP1 NLRC4 NOD2 NLRP3 IL23R UBAC2 IL12A-AS1
